Phenotype: normal microtubule bundle length during mitotic interphase
Species: Schizosaccharomyces pombe
Database: PomBase single-locus phenotype annotations
Description: A physical cellular phenotype observed in the vegetative growth phase of the life cycle in which microtubule bundle length is normal (i.e. indistinguishable from wild type) during interphase of the mitotic cell cycle.
Identifier: FYPO:0007208
Synonyms: normal interphase microtubule bundle length; normal microtubule bundle length during interphase of mitotic cell cycle
Parent terms: is a normal subcellular component during vegetative growth

Genes whose perturbation gives this phenotype (2):
- fzo1 (dynamin-like GTPase fzo1): fzo1delta (deletion, microscopy) PMID:33125111
- mmb1 (mitochondrial microtubule binder Mmb1): mmb1delta (deletion, microscopy) PMID:30602572
